Organism: Homo sapiens
Source: Rat Genome Database disease ontology annotations
Evidence codes: EXP inferred from experiment; IAGP association of genotype and phenotype

Genes annotated directly (1):
- SLC34A2 (solute carrier family 34 member 2): EXP from CTD; IAGP from ClinVar; IAGP from OMIM; 2 more

Disease: pulmonary alveolar microlithiasis
A lung disease that is characterized the accumulation of tiny fragments of calcium phosphate gradually accumulate in the alveoli of the lungs.
Identifier: DOID:12117
Synonyms: SLC34A2-related condition
Parent terms: is a calcinosis; is a lung disease
